Gene list: Sitosterolemia
Species: Homo sapiens
Database: Enrichr library Rare Diseases AutoRIF Gene Lists
Set type: genes associated with a disease
Resource: https://amp.pharm.mssm.edu/geneshot/

Genes (60):
ABCA1, ABCB1, ABCB11, ABCB4, ABCB6, ABCC1, ABCC2, ABCC6, ABCC9, ABCG1, ABCG2, ABCG4, ABCG5, ABCG8, ANGPTL3, APOA5, APOB, APOC2, APOE, APP, ATP8B1, CAD, CD36, CETP, CIC,
CYP27A1, CYP7A1, DIAPH1, F2, FAS, FH, GATA4, GPIHBP1, HMGCR, ITCH, KY, LCAT, LDLR, LDLRAP1, LPL, MEFV, MYC, NPC1L1, NR1H3, PCSK9, PLAT, POLE, RAG1, RASGRP2, SOAT2,
SORT1, SREBF1, SREBF2, SRI, TG, TNF, TRAC, TRIB1, TRPM6, UBC
